glycine cleavage complex (GO:0005960)
Homo sapiens, miEAA, GO Annotations indirect mature

microRNAs (1):
hsa-miR-423-3p
